Gene set: hey1
Species: Homo sapiens
Database: Harmonizome dataset GeneRIF Biological Term Annotations
Description: hes-related family bHLH transcription factor with YRPW motif 1. This gene encodes a nuclear protein belonging to the hairy and enhancer of split-related (HESR) family of basic helix-loop-helix (bHLH)-type transcriptional repressors. Expression of this gene is induced by the Notch and c-Jun signal transduction pathways. Two similar and redundant genes in mouse are required for embryonic cardiovascular development, and are also implicated in neurogenesis and somitogenesis. Alternative splicing results in multiple transcript variants. [provided by RefSeq, Jul 2008] (NCBI Entrez Gene Database, 23462)
Set type: biological term
Association: gene-biological term associations from literature-supported statements describing functions of genes
Measurement: association by literature curation

Genes (16):
AR, ATXN1, ATXN1L, FOXO1, GDF2, HES1, HEY1, ID2, JAG1, NOTCH1, NOTCH2, NOTCH3, PAX3, PTOV1, RUNX2, TP53
